Organism: Homo sapiens
Source: GeneSigDB
Tissue: Liver
Study organism: Human
Platform: affy_U133A
Source paper: PMID 15326482, Table3a1

Genes (16):
- CD9 (CD9 molecule)
- CDKN2A (cyclin dependent kinase inhibitor 2A)
- CRYZ (crystallin zeta)
- DKK1 (dickkopf Wnt signaling pathway inhibitor 1)
- DUSP6 (dual specificity phosphatase 6)
- GSTT1 (glutathione S-transferase theta 1)
- PAPSS2 (3'-phosphoadenosine 5'-phosphosulfate synthase 2)
- PLOD2 (procollagen-lysine,2-oxoglutarate 5-dioxygenase 2)
- PRNP (prion protein (Kanno blood group))
- PTGS2 (prostaglandin-endoperoxide synthase 2)
- RGS4 (regulator of G protein signaling 4)
- RTN1 (reticulon 1)
- SLC16A3 (solute carrier family 16 member 3)
- TGFB2 (transforming growth factor beta 2)
- VCAM1 (vascular cell adhesion molecule 1)
- VEGFC (vascular endothelial growth factor C)

Signature: Liver_Nakagawa04_18genes
Table 3a. Up-regulated genes in CAFs versus fibroblasts from normal liver (fold change >2  P<0.05)
